ARF protein signal transduction (GO:0032011)
Drosophila melanogaster, FlyEnrichr library GO Biological Process GeneRIF Predicted zscore

Set type: genes predicted for the term from their co-expression with genes already linked to it

Genes (55):
Ada2a, alpha-Spec, AP-2alpha, Asx, bab2, bchs, beta-Spec, Ca-alpha1D, Cadps, Cirl, crb, Dab, Dark, DIP2, Dscam2, Fife, flfl, Fur1, GluClalpha, hiw, hppy, Khc-73, kug, Mmp2, mon2,
na, NaCP60E, Nmdar1, oc, pan, Piezo, Prosap, pyd, qvr, RhoGAP100F, robo1, sca, sdt, shot, sli, Src42A, ssx, stan, syd, tara, tay, trio, tutl, unc-13, unc79,
unc80, Vav, Vps13, wnd, Wnt5
